GO term: P-TEFb complex binding
Species: Macaca mulatta
Database: Gene Ontology annotations
Description: Binding to a P-TEFb complex.
Identifier: GO:0106140
Parent terms: is a protein-containing complex binding
Aspect: molecular function
Evidence codes: IBA biological aspect of ancestor; IEA electronic annotation

Genes annotated directly (3):
- JMJD6 (jumonji domain containing 6, arginine demethylase and lysine hydroxylase): enables, IEA; IBA
- HEXIM1 (HEXIM P-TEFb complex subunit 1): enables, IEA
- TAF7 (TATA-box binding protein associated factor 7): enables, IEA
